# PMC4640532-pone.0142570.s002.xlsx-down Shared DEG 275-Unnamed 2

Organism: Homo sapiens
Source: Enrichr library Rummagene signatures
Set type: gene sets mined from supplementary tables of open-access papers
Resource: https://rummagene.com/

Labelled down (243):
AACS, ACAT2, ACTR6, ADAMTS1, ADIPOR2, AHCY, ALYREF, ANLN, ARHGAP19, ARHGDIB, ASF1A, ATCAY, ATP5MC3, AURKAIP1, BARD1, BCL9, BLK, BLNK, BMS1, BRMS1L, BUB1, C1QTNF1, CCNB2, CCNB3, CCNE2,
CCNK, CDC20, CDCA2, CDCA3, CDCA7, CDK1, CENPH, CENPK, CENPP, CENPW, CHMP4B, CHMP4BP1, CINP, CLNS1A, COA7, COL1A2, COL6A1, COPS3, COX5A, COX6A1, CPSF4, CTPS1, CYP21A1P, CYP21A2, CYP51A1,
DBF4, DBI, DHCR24, DHCR7, DHODH, DNAJC2, DNAJC9, DPYSL4, DSCAML1, DUT, E2F1, E2F7, E2F8, EBAG9, EBNA1BP2, ENY2, ERCC6L, ERH, FANCA, FANCL, FARSB, FASN, FEN1, FXYD6, FXYD6P3,
GINS1, GNG13, GRM3, GSR, HABP4, HMGB2, HMGCS1, HMGN2, HNRNPA0, HNRNPD, HNRNPR, HPF1, HSD17B7, HSP90AB1, HSP90AB3P, HSPA14, HSPE1, IAH1, IBA57, IFRD1, INSIG1, ITGB3BP, KIAA0040, KIF2C, KIF4A,
KIF4B, LIG1, LSM8, LSS, MCM3, MCM4, MCM5, MCOLN2, MELK, METTL16, METTL24, MICOS10, MME, MOSPD1, MRPL15, MRPL18, MRPL20, MRPL40, MRPS31, MSMO1, MT-ATP6, MT-ATP8, MT-CO1, MT-CO3, MT-ND1,
MT-ND4, MT-ND4L, MT-ND5, MT-ND6, MYBL2, MYL12A, MYL12B, NASP, NAT10, NCAPD2, NCAPH2, NDE1, NDUFS3, NDUFS4, NEIL1, NMRK2, NONO, NPM3, NSDHL, NTRK1, NUCLEOLIN, NUDT1, NUDT16L1, NUDT21, NUP42,
NUTF2, ODF2, ORC4, PARK7, PARP1, PCNA, PDAP1, PLEKHO1, PLK1, PNO1, POLE, POLH, POLR2L, POLR3E, POU2AF3, PPIF, PPP3CB, PROM1, PRPSAP2, PRR11, PSMA7, PSMB4, PSMC3IP, PSMD7, PTGDS,
PTRHD1, PTTG1, PTTG2, PTTG3P, RACGAP1, RAD54L, RBM38, RFC2, RFC3, RFC4, RGS20, RPA3, RSU1, SAP130, SC5D, SCLY, SEC31A, SF3B3, SFRP2, SKA2, SKA3, SLC25A5, SLURP1, SNRPA1, SNRPD1,
SNRPE, SNRPF, SNRPG, SNRPGP15, SOCS1, SPARC, SPC25, SQLE, SRSF3, STARD4, STIL, STOML2, SURF6, TAGAP, TBCCD1, TBXT, TCEA1, TCOF1, TEDC1, THYN1, TKT, TOP1, TPM4, TPRKB, TPX2,
TRAF3IP3, TRAP1, TRIB2, TXNL1, UBE2C, UBE2E3, UNG, UQCR10, USP14, UTP3, VBP1, VPREB3, XRCC3, YEATS4, ZFAND2A, ZGRF1, ZMYND19, ZP3

Study: PMC4640532
